Phenotype: abnormal mitotic cell cycle regulation during cellular response to gamma radiation
Species: Schizosaccharomyces pombe
Database: PomBase single-locus phenotype annotations
Description: A cellular response phenotype observed in the vegetative growth phase of the life cycle in which the regulation of the mitotic cell cycle in response to gamma radiation is abnormal. Normally, cell cycle progression is slowed or arrested transiently following exposure to gamma radiation. The most common abnormality is for the cell cycle to progress as in the absence of gamma radiation.
Identifier: FYPO:0001931
Synonyms: abnormal mitotic cell cycle delay following gamma radiation; abnormal mitotic cell cycle regulation during cellular response to gamma radiation during vegetative growth; abnormal mitotic cell cycle regulation in response to gamma radiation
Parent terms: is a abnormal cellular response to gamma radiation; is a abnormal mitotic cell cycle regulation during cellular response to ionizing radiation

Genes whose perturbation gives this phenotype (9):
- wee1 (protein kinase Wee1): wee1-50 (amino_acid_mutation, Not assayed or wild type, microscopy) PMID:1549179
- rad25 (14-3-3 protein Rad25): rad25delta (deletion, microscopy) PMID:8036497
- rad17 (RFC-like checkpoint protein Rad17): rad17delta (deletion, cell growth assay) PMID:8846774
- chk1 (protein kinase Chk1): chk1-r27d (unknown, Not assayed or wild type, microscopy) PMID:8036497
- cdc25 (protein tyrosine phosphatase Cdc25): cdc25-22 (amino_acid_mutation, Not assayed or wild type, microscopy) PMID:1549179
- rad3 (ATR checkpoint kinase Rad3): rad3delta (deletion, microscopy) PMID:1594599; rad3-136 (unknown, Not assayed or wild type, Flow cytometry data) PMID:1594599; rad3-136 (unknown, Not assayed or wild type, microscopy) PMID:1594599
- rad9 (checkpoint clamp complex protein Rad9): rad9delta (deletion, microscopy) PMID:11058134; rad9-S4 (amino_acid_mutation, Not assayed or wild type, microscopy) PMID:11058134; rad9-S319A,S320A,T321A (amino_acid_mutation, Not assayed or wild type, microscopy) PMID:21095590; 2 more
- rad1 (checkpoint clamp complex protein Rad1): rad1-1 (unknown, Not assayed or wild type, cell growth assay) PMID:1563349; rad1-1 (unknown, Not assayed or wild type, microscopy) PMID:1563349
- rad24 (14-3-3 protein Rad24): rad24delta (deletion, microscopy) PMID:8036497
